Gene group: Secretory carrier membrane proteins (SCAMP)
Species: Homo sapiens
Database: HGNC gene groups
Identifier: HGNC group 735
Parent terms: subgroup of Tetraspan vesicle membrane proteins

Members (5):
- SCAMP1 (secretory carrier membrane protein 1)
- SCAMP2 (secretory carrier membrane protein 2)
- SCAMP3 (secretory carrier membrane protein 3)
- SCAMP4 (secretory carrier membrane protein 4)
- SCAMP5 (secretory carrier membrane protein 5)
